# Secondary Myelodysplastic Syndromes

Organism: Homo sapiens
Source: Harmonizome dataset DisGeNET Gene-Disease Associations
Set type: disease
Association: gene-disease associations curated from genetic association studies
Measurement: genetic association by data aggregation from genome-wide association and other genetic association studies

Genes (11):
- CCR7 (C-C motif chemokine receptor 7)
- CD34 (CD34 molecule)
- CSF3 (colony stimulating factor 3)
- CSF3R (colony stimulating factor 3 receptor)
- DNMT3A (DNA methyltransferase 3 alpha)
- FANCB (FA complementation group B)
- KMT2A (lysine methyltransferase 2A)
- MECOM (MDS1 and EVI1 complex locus)
- RARS1 (arginyl-tRNA synthetase 1)
- RUNX1 (RUNX family transcription factor 1)
- TPMT (thiopurine S-methyltransferase)

Link: https://www.disgenet.org/browser/0/1/0/C0280745
